congenital heart disease
Homo sapiens, Harmonizome dataset DISEASES Text-mining Gene-Disease Association Evidence Scores

OMIM mapping confirmed by DO. [SN]. (Human Disease Ontology, DOID_1682)

Set type: disease
Association: gene-disease associations from automated text-mining of biomedical literature
Measurement: association by text-mining

Genes (910):
CA5B, GATA4, TBX5, TBX1, NKX2-5, TRIM21, TBX20, CRELD1, PTER, CHD7, ZFPM2, ZIC3, PTPN11, TFAP2B, GATA6, ADO, NPPA, CFC1, NOTCH1, GDF1, RO60, HIRA, TNNI3, SCN5A, SNX8,
JAG1, ISL1, GJA5, MKKS, MED13L, HAND1, CITED2, NODAL, BLVRA, EVC, MEF2C, NPPB, MTHFR, HAND2, MYH6, GJA1, HEY2, CLNK, SHOC2, SOS1, BMP10, KLF10, PITX2, NMT1, MESP1,
SSB, ERAS, MECOM, SLC35B2, TNNT2, FBLN7, LMNA, TLL1, CLTCL1, KCNQ1, SMYD1, HCN4, F5, MED13, CFC1B, NR2F1, PTCH1, FOXH1, SEMA3C, HRAS, GOLPH3, MTRR, PLAT, NR2F2, NUP93,
SRGAP3, TBX3, EDN1, SOX4, PLXNA2, BBS4, UNCX, DEFB135, GATA5, ACE, KCNH2, TBX2, MTR, EVC2, UFD1, ALB, MSX2, VANGL2, MLX, KCNJ13, BMP4, HIC2, MGRN1, CPB1, HOMEZ,
BBS5, TEF, TFAP2A, BMPR1A, PDLIM1, ARHGAP11A, MYH7, TMEM87B, ZEB2, BCOR, COX16, KLF13, NFATC1, F2, COLQ, BBS1, RBM10, DEFB134, DTNA, ADAM19, PLN, SMC1A, MYL12B, OR7E87P, MAP2K2,
SLC30A2, CACNA1G, MAP1LC3B2, EPS15L1, KCNE1, KCNE2, BBS2, UBTD2, ZNF213, DAAM1, TFAP2C, ECI1, ZNF74, SLC6A15, MCM8, FOXC1, STRA6, SMARCD3, ATRNL1, RBM41, G6PC3, MTARC1, UBR1, LRRC10, ATE1,
KCTD13, NKX2-6, MED9, GJC1, EFS, HEY1, RAB23, BBS7, SRGAP2, EHMT1, SERPINC1, HAS2, DSCAM, EXD2, NSD1, CRP, JAM3, FOXRED1, MED26, SCN4B, ACTA2, MTHFS, UTP6, CRKL, FGF8,
PTP4A1, GPX6, MEGF8, FGF10, FBN2, SPHKAP, KCTD10, HCN2, SETD5, DGCR2, IPPK, MBTPS1, BMPR2, PDZK1IP1, STX18, CHD1L, MNX1, RBFOX1, ADAM21, SHH, SUSD6, MARCHF2, SNRNP70, ELMOD2, ARL6,
ACTC1, ZNF778, KCNJ8, MYOCD, ZBTB21, SLC39A9, LEFTY1, IL6, FOXF1, PTF1A, EED, TGFBR1, EFTUD2, MAML3, NLE1, F8, CHRFAM7A, DNAH8, ASH2L, JARID2, PPP1R14C, MYL3, WNT1, SH3BGR, FBXL15,
NIPBL, F3, ACP6, LIMS1, SLN, TPTE, PLEKHG3, FOXL1, ELN, INS, PBXIP1, FOXC2, ALDH3B2, PDS5A, NEUROG2, AKAP5, NRAS, CRIP3, DHCR7, TGFB1, MSX1, GLI3, AFP, MEGF9, SCO2,
HSD17B7, PDE1A, MTHFD1, GPC3, POLL, ITSN1, PINX1, SLCO2A1, FBXW4, HLA-DRB1, PBX3, BIN2, RSPH9, SEMA3D, ISL2, SNRPA1, RMND5A, CRIPTO, TUBA8, IL10, DCAF5, APEX2, FBXW11, CHRNA7, KRAS,
SLC8A3, LRRTM2, MYH10, LCLAT1, SH3BGRL, HBA2, HPGD, PCDH18, TGFBR2, SOD2, PTGER4, SEC31A, CHM, MCTP2, TOP3B, APPL1, PKIA, ATP2B2, PPT1, ACVR2B, TTC8, INVS, CCNL2, MYSM1, FOXQ1,
ERV3-1, CPLX4, SOX11, FGF19, ZFPM1, TBL1Y, CXCL8, RYR2, SMC2, RER1, ADAMTSL3, BHMT, TNC, COL6A2, CNTN4, PBX4, RASA3, PIK3C2A, SMARCA4, MAP2K1, B3GAT3, FLNA, ABCC9, ABCC8, GALNT16,
CDK11A, AHCYL2, MTMR14, CALR, PRKAB2, HCCS, PIDD1, GNB1L, DHDH, ZFHX4, SLC36A3, CPLX3, POPDC1, SYNJ2BP, TARP, FABP3, MED29, HSF4, RPA3, TBX6, FBLN2, KCNC1, MT-ATP8, MPIG6B, ATP1A4,
ACOT7, KDM6B, COL6A1, MYH11, PAFAH1B1, PKNOX2, RAI1, F7, RERE, ALDH1A2, CACNA1C, CDK19, CAMK1, PER1, PQBP1, SMN1, TCN2, PRKY, MKLN1, CHRM5, KPTN, MYH4, TNF, TRDMT1, RAB43,
CLIC6, MYF5, MRM2, BMP3, GPX1, ACVRL1, ATP1A3, BMP5, TMEM53, PDS5B, RANBP17, CPVL, SAE1, TRPV6, SSX2IP, MED10, ADAP2, DVL2, PDIA2, AMER1, FN1, BARX1, CKAP2, PKNOX1, CDH2,
ACVR1B, HES5, CAV3, TPM1, ITGB1BP2, IRX4, IGLV5-52, ARHGAP24, DMD, SMN2, LY96, MAD1L1, HOXC9, SOX9, PAX3, CORIN, SMC3, FBN1, FOLR1, PABPC1, TMOD1, F12, CSRP3, ROCK1P1, PRKX,
SALL4, GPX5, PGF, ADRB1, GPX4, LRRN1, IGLV3-10, GRAP, GLRB, SLC50A1, RXRA, MED15, MRTFB, UPF3B, VWF, TCOF1, RTN4, SLC19A1, ARRDC3, HOXA3, CRAT, LIG3, YIPF1, PCSK6, ACAP3,
YME1L1, FGFRL1, MFAP4, EMD, CD3E, DDX39A, LMBRD1, ROCK1, MID1, ARID2, GLS2, PER2, SLC6A1, NOS3, NNMT, BMPER, HNF1B, EP300, SCN3A, IKBKG, CASZ1, HEYL, PROS1, FOXD3, LCK,
HIF1A, GRID2, SCN3B, SULT2B1, ADA2, POMC, TBX15, PAGE5, CELF4, IGF1, MIRLET7C, CILK1, CDKN1C, BCAS3, KAT6B, HES7, SUZ12, NEBL, MESP2, ASXL2, KIF27, COX11, MYOZ2, CENPC, MYL1,
DGCR8, SPOCK1, SETD7, KCNJ6, KCNJ11, CS, IGLV3-9, PGRMC1, SNAI2, FAT2, PFKFB2, KCND3, SMOC1, GOT2, AFF2, TTN, MED19, EDNRA, ADM, SKP1, VEGFA, UTY, CAT, RUNX1, ACOT13,
HOXA1, VIPR1, ARHGEF9, TNNI2, SUDS3, RFX6, HYDIN, ALDH4A1, SCN8A, CAVIN2, FGF3, PER3, FGF9, B3GLCT, TADA3, ACO2, DHFR, AVP, RBBP5, ATRN, PLXND1, DVL1, RLN2, CBS, PRAMEF10,
MEIS2, CALCA, LAMP2, MAPK1, ARHGEF16, MYL2, DCAF17, FBXO8, NEIL2, MAN2C1, CPLX1, RNF2, NF1, REN, FLNB, SLC38A4, TSPYL2, OR10T2, SNAPIN, MTHFD1L, SLC27A4, VCAN, FUT2, ZNF423, BCHE,
SLC3A2, NSD2, AKAP13, RPIA, CROCC, FREM1, ERH, TBX4, HBA1, CAMK1D, SIVA1, ACHE, SMAD2, FOXF2, DCT, MIR181C, MBD2, IARS1, SH3BP5, HMGA2, PBX2, GLS, PCSK5, AVPR2, CDC45,
ACADM, CELF2, NUMB, PTGS1, MGAM, RRAD, MC5R, BBS9, JMJD6, ATP1A1, USO1, GTF2IRD1, OPLAH, FGFR2, UBR5, PTGIR, GRK5, GDF3, MSI2, ICAM1, SLC8A2, GPX7, OR10R2, LCN2, STRADA,
GREM2, SRSF5, PRIMA1, GIN1, NPHP4, NOTO, KLHL17, HHIP, NDST1, LTBP4, NOTCH3, GPR132, BCL9, NOTCH4, DVL3, FLVCR2, WNT5B, STPG1, HTR1F, AXL, NPAT, ACTN1, MAP6, PFKL, CLCA4,
PRB3, SHF, DICER1, CLCA2, FOXP1, BAGE2, FBLN1, SRF, RRBP1, LRCH4, HGS, FCN3, MDH2, MDH1, IGBP1, NTRK3, G6PC2, BCAR1, S1PR3, SERPINE1, ANKRD1, SLC9A6, HHEX, STAB2, RMI1,
ACVR1, OR6B2, FDFT1, NEDD4L, NEDD4, MAVS, CACNA1D, ARR3, CACNA1B, PLXNA1, PPP1R12A, KLK11, WRNIP1, NDE1, LRRC38, ADRA2B, BIN3, SPRY1, CHST3, NFKB1, MIRLET7E, YARS1, PDGFC, CLCA1, CDON,
THOP1, AURKAIP1, TREX1, AIP, SNRPN, WRAP73, GRIA2, NOX5, LRP6, POMP, NDUFS7, ITGA2B, DBH, THBS4, FICD, AGO2, CA12, UBQLN1, CTHRC1, PLAGL1, SERPINE2, RAD21, SRI, STK4, AMHR2,
CELA2A, HDAC8, GRB10, EOMES, TLX3, RYR1, MED12, CA2, ADCY5, FGFR4, CTF1, OPN3, ZIC2, PKD2, NOG, NALF2, SNAI1, STAC, ACVR2A, ITPR1, VPS13D, HEXB, CACNB2, ACAT1, TNFRSF4,
EYA4, GPT, TIMP4, CASQ1, NUDT1, ZNF410, TBPL1, ATP7B, XPR1, S100B, SFTPB, PCCA, GPC5, RHOB, HAT1, ETV3, SLC6A11, KCNA5, KCNA2, SSR1, PDGFRA, GPANK1, GATA2, ATRX, RGS5,
ARX, NCOA2, C1QTNF5, HMOX2, PKD1, ERF, ID2, CAMK2G, SALL1, ARRB1, CABIN1, BANF1, HDAC4, METTL13, PTCH2, HDAC3, INHA, SLC22A6, PTGS2, C3, CYP2C9, TBXA2R, NFATC2, APEX1, A1BG,
DHCR24, YWHAE, PDE4A, MAGEC1, LDLR, CDH5, ECE1, MLC1, MUC5B, FOXP2, ALDH2, RSPO1, CDC25A, SCNN1A, ESAM, ABO, BMP2K, WAPL, HTN3, TREM1, FHL1, TAGLN, DCLK3, PTGIS, PTGES,
CHST14, NANP, B3GAT1, LPP, TRPM8, CYB5A, OR4F29, ATXN7, HDAC2, SOX17, NDRG2, ETS1, BRAF, FBXL20, NOCT, SDC2, TFPI, CDKL5, EPHB3, MATN3, ALCAM, CREBBP, KRT83, PMM2, MAN1A1,
GZMM, NFAT5, NRGN, CYP2C8, MMP9, HNRNPK, SLC25A16, AGA, IGLV2-14, NHS, KRT1, CASK, RGS4, MYEF2, NRG1, PTPRN2, WDFY2, HOXD13, ASPH, GSS, SBDS, NOVA2, ACAN, NDUFAB1, CLDN16,
PRODH, ICAM2, APEH, PAH, ANO1, ERBB4, RBFOX3, MEGF6, GRB2, CKAP5, HK1, JAG2, KLF6, TRIM37, CR2, CHRM3, F10, COL3A1, SERPINB6, PTN, CKM, MN1, MYOG, CTSC, LCT,
ETS2, CFTR, AGTR1, AGL, MMD, SIX3, STAT2, ARID1A, FOXA2, MEIS1
